Organism: Homo sapiens
Source: miEAA, GO Annotations indirect mature

microRNAs (5):
- hsa-miR-106b-5p
- hsa-miR-125a-5p
- hsa-miR-24-3p
- hsa-miR-377-3p
- hsa-miR-9-5p

microRNA set: negative regulation of cellular response to heat (GO:1900035)
